Set: PMC10280140__F11
Species: Homo sapiens
Database: Harmonizome dataset PFOCR Pathway Figure Associations 2024
Description: TGF‐B‐induced PI3K/AKT/mTOR pathway (Pathway Figure Optical Character Recognition, )
Study: PMC10280140
Link: https://pfocr.wikipathways.org/figures/PMC10280140__F11.html
Set type: pathway
Association: protein-pathway associations extracted from figures in published literature
Measurement: association by literature curation

Genes (8):
- IRS1 (insulin receptor substrate 1)
- TGFBR2 (transforming growth factor beta receptor 2)
- ATG3 (autophagy related 3)
- TGFBR1 (transforming growth factor beta receptor 1)
- ATG7 (autophagy related 7)
- ATG5 (autophagy related 5)
- MMP9 (matrix metallopeptidase 9)
- MTOR (mechanistic target of rapamycin kinase)
